Organism: Canis lupus familiaris
Source: Gene Ontology annotations
Aspect: molecular function
Evidence codes: IEA electronic annotation

Genes annotated directly (1):
- PARP1 (poly(ADP-ribose) polymerase 1): enables, IEA

GO term: NAD+-protein-tyrosine ADP-ribosyltransferase activity
Catalysis of the reaction: L-tyrosyl-[protein] + NAD+ = H+ + nicotinamide + O-(ADP-D-ribosyl)-L-tyrosyl-[protein].
Identifier: GO:0140808
Parent terms: is a NAD+-protein mono-ADP-ribosyltransferase activity
